Organism: Macaca mulatta
Source: Gene Ontology annotations
Aspect: biological process
Evidence codes: IBA biological aspect of ancestor; IEA electronic annotation

Genes annotated directly: involved in, IBA (36):
A0A5F7ZMW9, BRAF, BRAP, DOK1, DOK2, DOK3, ERAS, F6SS94, KSR1, KSR2, LOC106995524, LOC107000592, LOC710293, LOC710997, RALB, RALGDS, RAPGEF1, RAPGEF5, RAPGEF6, RASGEF1A, RASGEF1B, RASGEF1C, RASGRF1, RASGRF2, RASGRP1,
RASGRP2, RASGRP3, RASGRP4, RERG, RGL1, RGL3, RRAS, RSU1, SOS2, USP50, USP8

Genes annotated directly: involved in, IBA; IEA (6):
- RALA (RAS like proto-oncogene A)
- RRAS2 (RAS related 2)
- RIT2 (Ras like without CAAX 2)
- PLCE1 (phospholipase C epsilon 1)
- MRAS (muscle RAS oncogene homolog)
- NRAS (NRAS proto-oncogene, GTPase)

Genes annotated directly: involved in, IEA; IBA (5):
MAPKAPK5, RIT1, HRAS, KRAS, RASSF1

Genes annotated directly: involved in, IEA (7):
- GRAP (GRB2 related adaptor protein)
- TP53 (tumor protein p53)
- GRB2 (growth factor receptor bound protein 2)
- SOS1 (SOS Ras/Rac guanine nucleotide exchange factor 1)
- CDKN1A (cyclin dependent kinase inhibitor 1A)
- RB1 (RB transcriptional corepressor 1)
- CCNA2 (cyclin A2)

GO term: Ras protein signal transduction
An intracellular signaling cassette in which a small monomeric GTPase of the Ras subfamily relays a signal.
Identifier: GO:0007265
Synonyms: Ras mediated signal transduction
Parent terms: is a small GTPase-mediated signal transduction
